Organism: Xenopus laevis
Source: Gene Ontology annotations
Aspect: molecular function
Evidence codes: IEA electronic annotation

Genes annotated directly (2):
- ntf3.L: enables, IEA
- ntf3.S: enables, IEA

GO term: neurotrophin receptor binding
Binding to a neurotrophin receptor.
Identifier: GO:0005165
Parent terms: is a cytokine receptor binding
